Gene list: transcriptional activator activity, RNA polymerase II transcription factor binding (GO:0001190)
Species: Caenorhabditis elegans
Database: WormEnrichr library GO Molecular Function 2018
Set type: genes annotated to a Gene Ontology molecular function

Genes (13):
- mec-3 (Mechanosensory protein 3)
- glp-1 (glp-1/Notch intracellular domain)
- jmjd-3.1 (JmjC domain-containing protein;Lysine-specific demethylase jmjd-3.1)
- C18B2.4 (GRAM domain-containing protein)
- hlh-4 (Helix-loop-helix protein 4)
- sel-8 (Protein lag-3)
- sma-9 (Transcription factor sma-9)
- utx-1 (JmjC domain-containing protein)
- aptf-4 (Transcription factor aptf-4)
- wbp-2 (GRAM domain-containing protein)
- aptf-3 (Transcription factor AP-2 C-terminal domain-containing protein)
- jmjd-3.3 (JmjC domain-containing protein)
- jmjd-3.2 (JmjC domain-containing protein)
